eukaryotic initiation factor eIF2 binding (GO:0071074)
Rattus norvegicus, miEAA, GO Annotations indirect mature

microRNAs (2):
- rno-miR-18a-5p
- rno-let-7a-5p
